hepatocellular carcinoma (part 3 of 4)
Rattus norvegicus, Rat Genome Database disease ontology annotations

A liver carcinoma that has material basis in undifferentiated hepatocytes and located in the liver.

Identifier: DOID:684
Synonyms: adult liver cancer; adult liver cancers; HCC; hepatocellular cancer; hepatocellular cancers; hepatocellular carcinomas
Parent terms: is a adenocarcinoma; is a liver carcinoma
Child terms with annotated genes: childhood hepatocellular carcinoma (1); Ruijs-Aalfs syndrome (1); fibrolamellar carcinoma (4); hepatocellular clear cell carcinoma (5); aflatoxins-related hepatocellular carcinoma (2); Hepatoblastoma Caused By Somatic Mutation (2)
Evidence codes: IAGP association of genotype and phenotype; IDA direct assay; IEP expression pattern; IGI genetic interaction; IMP mutant phenotype; ISO sequence orthology; ISS sequence or structural similarity

Genes annotated directly, continued:
- Adra2b: ISO from CTD PMID:28284560
- Cbx2 (chromobox 2): disease progression, ISO PMID:35693827
- Pcna: treatment, IEP PMID:23219601; IEP PMID:25999787
- Serpinb5: disease progression, ISO PMID:26296971
- S100a9 (S100 calcium binding protein A9): disease progression, ISO PMID:35693827
- Etfa: ISO from CTD PMID:21472284
- Scap: ISO from CTD PMID:14563831
- Cxcl11: ISO PMID:26569409
- Grhl2: ISO from ClinVar PMID:24033266
- Snai1: ISO from CTD PMID:35841383
- Ect2: ISO from ClinVar; ISO from CTD PMID:28284560
- Tgfbr2: IEP PMID:14585397
- RT1-Ba: ISO from ClinVar | susceptibility, ISO PMID:24204805; ISO PMID:30160782
- Hgf: ISO from ClinVar; ISO from CTD PMID:11896611
- Col4a1: ISO from ClinVar PMID:22522439
- Tcof1: ISO from ClinVar PMID:25741868
- Edn3: ISO from ClinVar PMID:24033266
- Myh14: ISO from ClinVar PMID:24033266
- Zwint: ISO from ClinVar; ISO from CTD PMID:28284560
- G6pc1: treatment, ISO PMID:28096054
- Slco1b2: ISO from ClinVar | disease progression, ISO PMID:21626360 | exacerbates, ISO PMID:32534581
- Kcnh1: ISO from ClinVar; ISO PMID:17022810
- Soat1: ISO from ClinVar | exacerbates, ISO PMID:30814741
- Eef2: exacerbates, ISO PMID:28060762
- Pitpnm3: ISO from CTD PMID:28284560
- Arhgef39: ISO from CTD PMID:28284560
- Fn1: ISO from ClinVar PMID:25741868
- Slc2a2: ISO from CTD PMID:8364915
- Cdc6: ISO from CTD PMID:28284560
- Adamts1: ISO from CTD PMID:19514085
- Gstp1: ISO PMID:22536438; ISO from CTD PMID:9029167
- Igf2bp1: ISO from CTD PMID:28284560
- Stim1: ISO PMID:23211538
- Atg7 (autophagy related 7): ISO from ClinVar; ISO from CTD PMID:29191453
- C8a: ISO from ClinVar PMID:16199547
- Irf2: ISO from CTD PMID:22561517
- Akr1b1: IEP PMID:21683810; ISO PMID:19422879
- Mir181c: IEP PMID:31114379
- Cxcr4: severity, ISO PMID:30034941 | treatment, ISO PMID:33574707
- Hsd3b2: ISO from CTD PMID:19363144
- Acsl4 (acyl-CoA synthetase long-chain family member 4): ISO from ClinVar; ISO from CTD PMID:19363144
- Ehd3: ISO from CTD PMID:28284560
- Adipoq: susceptibility, ISO PMID:23740135
- Pck1: ISO from ClinVar; ISO from CTD PMID:19363144
- Stat5b: ameliorates, ISO PMID:31485610 | exacerbates, ISO PMID:17047057
- Stat1: ISO from ClinVar; ISO from CTD PMID:22488367
- Phf6: ISO PMID:31329335 | exacerbates, ISO PMID:30888215
- Dnajc13: ISO from ClinVar PMID:25393719
- Hnrnpab: severity, ISO PMID:24638979
- Dnmt3b: ISO from ClinVar; ISO PMID:15885882
- Lyve1: ISO from CTD PMID:28284560
- Gpc1: disease progression, ISO PMID:35693827
- Enah: ISO from ClinVar | disease progression, ISO PMID:35030977
- Ap3b1: ISO from ClinVar PMID:25741868
- Birc5: ISO from CTD PMID:16086872 | disease progression, ISO PMID:31964418
- Kcnn2: ISO from CTD PMID:28284560
- Tmem70: ISO from ClinVar; ISO from CTD PMID:27914986
- Neb: ISO from ClinVar PMID:25203624
- Cyp1a2: ISO from ClinVar; ISO from CTD PMID:28284560
- Socs3: ISO from CTD PMID:16831601
- Usp18: ISO from ClinVar PMID:25741868
- Acad8: ISO from ClinVar PMID:28492532
- Cltrn: ISO from CTD PMID:28284560
- Ska1: ISO from CTD PMID:28284560
- Racgap1: ISO from ClinVar PMID:25741868; ISO from CTD PMID:28284560
- Map3k6 (mitogen-activated protein kinase kinase kinase 6): ISO from ClinVar PMID:25741868
- Anxa11: ISO from ClinVar PMID:25741868
- Jph2: ISO from ClinVar PMID:25741868
- Mirlet7c-1: ISO PMID:22289550
- Akt2: IEP PMID:19309364; ISO PMID:28100771
- Cenpf: ISO from ClinVar; ISO from CTD PMID:28284560
- Robo1: ISO from ClinVar; ISO from CTD PMID:28284560
- Esr1: ISO from CTD PMID:19363144
- Fos: ISO from CTD PMID:28284560
- Cd34 (CD34 molecule): ISO from ClinVar; ISO from CTD PMID:28284560
- Ddc: ISO from ClinVar PMID:25741868
- Kif20a: ISO from CTD PMID:28284560
- Sh3pxd2b: ISO from ClinVar PMID:25741868
- Itpr1: ISO from ClinVar PMID:25741868
- Smarcad1: ISO from ClinVar PMID:25741868
- Usp2: ISO from CTD PMID:21147110
- Tp53: IEP PMID:29429512; ISO from OMIM; ISO from ClinVar PMID:10064694; 14 more | treatment, IEP PMID:33841550
- Zfyve27: ISO from ClinVar PMID:16826525
- Tert: IEP PMID:20353272; ISO from CTD PMID:16651430; ISO from ClinVar PMID:23000435; 1 more | disease progression, ISO PMID:23907815; ISO PMID:25123086; ISO PMID:26575952 | susceptibility, ISO PMID:25339005; ISO PMID:28416747 | treatment, ISO PMID:17175353
- Pias1: ISO from ClinVar PMID:25741868
- Ces1d: ISO from ClinVar; ISO PMID:19658107; ISO PMID:24259486 | disease progression, ISO PMID:30901224
- Lilrb3: ISO from ClinVar; ISO from CTD PMID:28284560
- Ecm1: ISO from ClinVar; ISO from CTD PMID:28284560
- Crp: ISO from CTD PMID:19363144
- Nbn: ISO from ClinVar PMID:25741868
- Zfp612: ISO from ClinVar; ISO from CTD PMID:21965783
- Cd276: ISO from ClinVar; ISO from CTD PMID:16217749
- Map2k4: ISO PMID:32850377
- Cdk13: ISO from ClinVar | onset, ISO PMID:22912832
- Mbtps1 (membrane-bound transcription factor peptidase, site 1): ISO from ClinVar; ISO from CTD PMID:14563831
- Foxo1: ISO from ClinVar; ISO PMID:28972178
- Pycard: ISO from CTD PMID:17471463
- Src: ISO from ClinVar | disease progression, IEP PMID:9581679; ISO PMID:9581679
- Wfs1: ISO from ClinVar PMID:12955714
- Map4k4: ameliorates, ISO PMID:21196414 | severity, ISO PMID:27010469 | treatment, ISO PMID:31922225
- Pafah1b1: disease progression, ISO PMID:21569763
- Blzf1: disease progression, ISO PMID:26342799
- Hprt1: IEP PMID:6327016
- Rnf157: ISO from ClinVar; ISO from CTD PMID:28284560
- Apcs: ISO from CTD PMID:19363144
- Klrb1: disease progression, ISO PMID:35693827
- Ush1c: ISO from ClinVar PMID:24033266
- Cdk1 (cyclin-dependent kinase 1): ISO from ClinVar; ISO PMID:19136513; ISO from CTD PMID:28284560
- Ccng2: ISO PMID:27982046
- Aspm: ISO from ClinVar; ISO from CTD PMID:28284560 | disease progression, ISO PMID:18676753
- Hgfac: ISO from ClinVar; ISO from CTD PMID:19363144
- Mmp9: ISO from CTD PMID:20084675; ISO PMID:21681821
- Mir139: ISO PMID:30710422
- Ca2 (carbonic anhydrase 2): ISO from ClinVar; ISO from CTD PMID:21472284
- Dse: ISO from ClinVar PMID:25741868
- Ier2: ISO PMID:32009420
- Nup205: ISO from ClinVar PMID:25741868
- C2cd3 (C2 domain containing 3 centriole elongation regulator): ISO from ClinVar PMID:25741868
- Aprt: IEP PMID:6327016; ISO from ClinVar PMID:25741868
- Cfp: ISO from CTD PMID:28284560
- Cbl: disease progression, ISO PMID:26474280
- Mpl: ISO PMID:23157389
- Gbf1: ISO from ClinVar PMID:25741868
- Timd4: ISO from ClinVar; ISO from CTD PMID:28284560
- Zic4: ISO from CTD PMID:28284560
- Cadm2: ISO from ClinVar | disease progression, ISO PMID:24240726
- Gfm2: ISO from ClinVar PMID:28492532
- Esm1: ISO from CTD PMID:28284560
- Egfr: ISO from ClinVar; ISO from CTD PMID:9029167 | disease progression, ISO PMID:11355950
- Fat1: ISO from ClinVar PMID:25741868 | disease progression, ISO PMID:24590895
- Capn3: IEP PMID:10806331; ISO from ClinVar PMID:25741868
- Csf1r: ISO PMID:14969845; ISO PMID:32760707 | exacerbates, ISO PMID:11412385 | severity, ISO PMID:32724427
- Camk2n1: ISO PMID:23651211
- Acot9: ISO from ClinVar PMID:25741868
- Cdkn1c: severity, ISO PMID:26606000
- Flt4: ISO from ClinVar PMID:25741868
- Lrrc59: ISO from CTD PMID:30705370
- Sec24d: ISO from ClinVar PMID:25741868
- Gigyf2 (GRB10 interacting GYF protein 2): ISO from ClinVar PMID:25741868
- Hnrnpa1: ISO PMID:23633480
- Clcn2: ISO from ClinVar PMID:25741868
- Skic2: ISO from ClinVar PMID:17576681
- Ttk: ISO from ClinVar; ISO from CTD PMID:28284560 | disease progression, ISO PMID:35693827
- Crhbp: ISO from CTD PMID:28284560
- Efemp1: disease progression, ISO PMID:23936443
- Olfml2a: ISO from ClinVar; ISO from CTD PMID:28284560
- Tspy1: ISO PMID:16106251
- Il15ra: disease progression, ISO PMID:35693827
- Ak3: ISO PMID:17203974
- Rnaseh2c: ISO from ClinVar PMID:25500883
- Mars1: ISO from ClinVar PMID:25741868
- Palb2: ISO from ClinVar PMID:17200668
- Apex1: ISO from CTD PMID:25109342 | treatment, IEP PMID:33841550
- Igf2r: ISO from OMIM; ISO PMID:11981765; ISO PMID:12736721; 4 more | disease progression, ISO PMID:18322954 | treatment, ISO PMID:30720132
- Mybpc1: ISO from ClinVar PMID:25741868
- Dync2i2: ISO from ClinVar PMID:17576681
- Mapt: ISO from CTD PMID:28284560
- Cdkn3 (cyclin-dependent kinase inhibitor 3): ISO PMID:23292002; ISO from CTD PMID:28284560 | severity, ISO PMID:22390936; ISO PMID:27314282 | treatment, ISO PMID:23292002
- Pyroxd1: ISO from ClinVar PMID:25741868
- Ccl12: ISO PMID:26569409
- Agap3: ISO from ClinVar PMID:25741868
- Aicda: ISO PMID:18997814
- Depdc1: ISO from CTD PMID:28284560
- Inmt (indolethylamine N-methyltransferase): ISO from CTD PMID:28284560
- Fubp1: ISO PMID:25995247 | ameliorates, ISO PMID:19637194 | exacerbates, ISO PMID:31587040
- Vps13b: ISO from ClinVar PMID:16648375
- Ryr3: ISO from ClinVar PMID:25741868 | disease progression, ISO PMID:26309413
- Actb: ISO from CTD PMID:19363144
- Plg: ISO from ClinVar PMID:25741868
- Snw1: ISO from ClinVar | severity, ISO PMID:23696020
- Aco1: ISO from ClinVar PMID:25741868
- Lmf1: ISO from ClinVar PMID:25741868
- Ywhaz: ISO from ClinVar | severity, ISO PMID:27811373
- Dbt: ISO from ClinVar PMID:25741868
- Cep55: ISO from CTD PMID:28284560
- Gc: IEP PMID:21683810; ISO from ClinVar | susceptibility, ISO PMID:25541958
- Glul (glutamate-ammonia ligase): ISO from CTD PMID:19363144
- Wdfy3: ISO from ClinVar PMID:25741868
- Smad4: IEP PMID:18971187; ISO PMID:22799322; ISO PMID:29924446 | disease progression, ISO PMID:23922662
- F8: ISO from ClinVar PMID:25741868
- Tlr3 (toll-like receptor 3): disease progression, ISO PMID:23197495
- Fgf19: ISO from CTD PMID:25822088
- Cdc20: ISO from ClinVar; ISO from CTD PMID:28284560
- Mir152: ISO PMID:26531720 | disease progression, ISO PMID:30967300
- Bcorl1: disease progression, ISO PMID:29679906
- Hmgcr: ISO from CTD PMID:21147110
- Ephx1: ISO from CTD PMID:7892276
- Cdca3: ISO from CTD PMID:28284560
- Akr1a1 (aldo-keto reductase family 1 member A1): ISO from ClinVar; ISO from CTD PMID:32805337
- Glis2 (GLIS family zinc finger 2): ISO from ClinVar PMID:25741868
- Egr1: ISO from CTD PMID:28284560
- Tmem67 (transmembrane protein 67): ISO from ClinVar PMID:18327255
- Cntnap1: ISO from ClinVar PMID:25741868
- Erbb4: ISO from ClinVar; ISO PMID:22294845
- Plcg1 (phospholipase C, gamma 1): ameliorates, ISO PMID:30623526
- Myh9: ISO from ClinVar PMID:25741868
- Gpx3: disease progression, ISO PMID:25445749; ISO PMID:27570561 | severity, ISO PMID:25333265
- Cog4: ISO from ClinVar PMID:16199547
- Hmmr: ISO from ClinVar; ISO from CTD PMID:28284560
- Cldn1: IEP PMID:24696415 | severity, IEP PMID:17270214; IEP PMID:24815833
- Cpeb3: ISO from CTD PMID:28284560
- Egr2: ISO from CTD PMID:28284560
- Dnmt1: ISO from ClinVar PMID:28492532
- Adamts9: ISO from ClinVar PMID:25741868
- Prdx1: ISO from ClinVar; ISO from CTD PMID:27517622
- Azin1: ISO from ClinVar | disease progression, ISO PMID:23291631
- Usp4: ISO from ClinVar; ISO from CTD PMID:35841383
- Ndc80: ISO from CTD PMID:28284560
- Tet2: ISO PMID:26366235 | ameliorates, ISO PMID:29331390; ISO PMID:33097695 | disease progression, ISO PMID:30070373 | severity, ISO PMID:29331390
- Cxcl12: ISO from CTD PMID:19363144
- Mir122: ISO PMID:25269820; ISO PMID:27528885 | severity, ISO PMID:19584283; ISO PMID:25422324
- Mir200b: ISO PMID:26919246; ISO PMID:28383782 | disease progression, ISO PMID:28383782 | treatment, ISO PMID:26919246; ISO PMID:28383782
- Ncapg: ISO from ClinVar; ISO from CTD PMID:28284560
- Chd5: ISO PMID:26517514
- Nt5c2: ISO from ClinVar PMID:25741868
- Th: ISO from CTD PMID:21472284
- Atg101: disease progression, ISO PMID:35592424
- Irs2: ISO from CTD PMID:16127164
- Tfrc: IEP PMID:16953838
- Fas: IEP PMID:29634416; ISO PMID:11274632 | treatment, ISO PMID:30737368
- Mir93: ISO PMID:27298561 | severity, IEP PMID:28592130
- Vegfc: ISO PMID:18544126
- Gmnn: ISO from CTD PMID:28284560
- Eftud2: ISO from ClinVar | ameliorates, ISO PMID:34282556 | severity, ISO PMID:34282556
- Skp2: IEP PMID:19533683; ISO from CTD PMID:12717389
- Tfpi2: ISO from CTD PMID:17464989
- Bsg: ISO from CTD PMID:36574092
- Foxp3: ISO PMID:21086571
- Jund: ISO PMID:15927205
- Antxr1: treatment, ISO PMID:20650339
- E2f1: ISO from CTD PMID:12029619
- Erbb3: ISO from ClinVar | disease progression, ISO PMID:11355950
- Apoc2: ISO PMID:31211449
- Dysf: ISO from ClinVar PMID:17698709
- Osbpl2: ISO from ClinVar PMID:24033266
- Banf1: IEP PMID:29059470; ISO PMID:29059470 | treatment, ISO PMID:29059470
- Sos2 (SOS Ras/Rho guanine nucleotide exchange factor 2): ISO from ClinVar PMID:25741868
- Fgfr4: treatment, ISO PMID:32677805
- Hspb1 (heat shock protein family B (small) member 1): ISO from CTD PMID:21472284
- Ppara (peroxisome proliferator activated receptor alpha): susceptibility, IAGP PMID:19119483
- Slc39a7: ISO from ClinVar PMID:25741868
- Chaf1b: ISO from CTD PMID:28284560
- Top2a: ISO from CTD PMID:28284560; ISO from ClinVar PMID:28492532
- Grm7: ISO from ClinVar PMID:25741868
- Nusap1: ISO from CTD PMID:28284560
- Birc3 (baculoviral IAP repeat-containing 3): ameliorates, ISO PMID:30368883; ISO PMID:33310033 | exacerbates, ISO PMID:22682366; ISO PMID:22820591 | treatment, ISO PMID:30210622
- Tor1aip1: ISO from ClinVar PMID:25741868
- Polr3a: ISO from ClinVar PMID:25741868
- Hnf1a: ISO from ClinVar PMID:10102714 | treatment, IMP PMID:29466992
- Plvap: ISO from CTD PMID:28284560
- Vcam1 (vascular cell adhesion molecule 1): ISO from CTD PMID:22922871
- Cdkn2a: IDA PMID:11301474; IDA PMID:12359353; IEP PMID:16317707; 1 more | severity, ISO PMID:16317707
- Cep131: ISO from CTD PMID:28284560
- RT1-Bb: ISO from ClinVar; ISO PMID:28921602 | treatment, ISO PMID:27288300
- Cspg4: ISO from ClinVar; ISO from CTD PMID:28284560
- Ccl1: ISO PMID:26569409
- Prdm5: ISO from ClinVar PMID:25741868
- H19: IEP PMID:17393425
- Cdkn1b: ISO from ClinVar; ISO from CTD PMID:20698225
- Hace1: ISO from ClinVar PMID:25741868
- Lama5: ISO from ClinVar PMID:25741868
- Exo1: ISO from ClinVar; ISO from CTD PMID:28284560
- Ep300: IEP PMID:17083329
- Depdc5: ISO from CTD PMID:21725309; ISO from ClinVar PMID:25741868
- Phkg2 (phosphorylase kinase catalytic subunit gamma 2): ISO from ClinVar PMID:28492532
- Nlrp1a: ISO from ClinVar PMID:25741868
- Prl: onset, ISO PMID:22392353
- Ube2t: ISO from CTD PMID:28284560
- Lect2: ISO PMID:24892551 | ameliorates, ISO PMID:21394108
- Rac1: ISO from ClinVar; ISO from CTD PMID:18506888 | exacerbates, ISO PMID:20522449; ISO PMID:33482578
- Mir18a: IEP PMID:19027010; IEP PMID:24975878; IEP PMID:29455432 | severity, IEP PMID:30191950; IEP PMID:30519035
- Abca1 (ATP binding cassette subfamily A member 1): IEP PMID:16941710; ISO from ClinVar PMID:15935359 | severity, ISO PMID:30580964
- Cog2: ISO from ClinVar PMID:25741868
- Fdps (farnesyl diphosphate synthase): ISO from ClinVar PMID:25741868
- Cubn: ISO from ClinVar PMID:25741868
- Plec: ISO from ClinVar PMID:25741868
- Cacna1h: ISO from ClinVar PMID:25741868
- Bid: ISO from CTD PMID:15289866
- Ppp1r9b (protein phosphatase 1, regulatory subunit 9B): ISO from ClinVar | severity, ISO PMID:23591196
- Ctnna1: ISO from ClinVar PMID:28492532
- Orc1 (origin recognition complex, subunit 1): ISO from ClinVar; ISO from CTD PMID:28284560
- Htatip2: ISO from CTD PMID:16799960
- A2m: IEP PMID:15509519; ISO from CTD PMID:15509519
- Kif2c: ISO from ClinVar; ISO from CTD PMID:28284560
- Mir20a: ISO PMID:30623908
- Nkx3-1: ISO PMID:28972178 | treatment, ISO PMID:28972178
- Scd: ISO from CTD PMID:21147110
- Mir193a (microRNA 193a): ISO PMID:28036298; ISO PMID:30710422 | disease progression, ISO PMID:26263159 | exacerbates, ISO PMID:32960907
- Ifng (interferon gamma): ISO PMID:26569409
- Mir196a2: susceptibility, ISO PMID:21692953; ISO PMID:24248733
- Myd88: ISO PMID:26985932; ISO PMID:29022910 | ameliorates, ISO PMID:17615358 | exacerbates, ISO PMID:24603331; ISO PMID:28370778 | treatment, IEP PMID:31068809; IEP PMID:33575076; ISO PMID:31074165; 1 more
- Xdh (xanthine dehydrogenase): IEP PMID:179860; ISO from ClinVar PMID:25741868
- Cep164: ISO from ClinVar PMID:25741868 | susceptibility, ISO PMID:22004425
- Ccl5: susceptibility, ISO PMID:21610221; ISO PMID:22374185 | treatment, ISO PMID:28011329
- Prdm1: ISO from ClinVar PMID:27993330 | disease progression, ISO PMID:31100710; ISO PMID:31376415
- Cyld: ISO from CTD PMID:21109933
- Ap5z1: ISO from ClinVar PMID:25741868
- Apoa2: ISO PMID:31211449
- Stab2: ISO from CTD PMID:28284560
- Adra1a: ISO from CTD PMID:28284560
- Ass1: ISO PMID:12359751 | disease progression, ISO PMID:30901224
- Slc25a22: ISO from ClinVar PMID:28492532
- Alb (albumin): ISO from ClinVar; ISO PMID:22392353; ISO PMID:23892757 | susceptibility, ISO PMID:29040987
- Ddr2: ISO from ClinVar | disease progression, ISO PMID:26362312 | treatment, ISO PMID:33969575
- Alx4: IEP PMID:31132711; ISO PMID:28081728 | ameliorates, ISO PMID:31132711
- Smad9: ISO from ClinVar PMID:25741868
- Csrnp1: ISO from CTD PMID:28284560
- Mapk8: ISO from ClinVar | ameliorates, ISO PMID:33875785
- Melk: ISO from CTD PMID:28284560
- Shc1: IEP PMID:15375560; ISO from ClinVar
- Pclaf: ISO from CTD PMID:28284560
- Atp5pb: ISO from ClinVar; ISO PMID:18932288
- Mill1 (MHC I like leukocyte 1): ISO from CTD PMID:21499248
- Fgfr1: ISO from ClinVar; ISO PMID:16452204; ISO PMID:20155451; 1 more | treatment, ISO PMID:21573021
- Mir222: disease progression, ISO PMID:24124720 | severity, ISO PMID:20103675
- Rtp3: ISO from CTD PMID:17693185
- Tnfsf9 (TNF superfamily member 9): ISO PMID:17325342
- Acer3: ISO from ClinVar | disease progression, ISO PMID:30097213
- Aptx: ISO from ClinVar PMID:28492532
- Nlrc3: ISO from CTD PMID:30081150
- Srf: IDA PMID:9570363; ISO from ClinVar
- Cad: IAGP PMID:2914957; IEP PMID:2888462; IEP PMID:7053379
- Htra1 (HtrA serine peptidase 1): disease progression, ISO PMID:26403966 | exacerbates, ISO PMID:20943460
- Fig4: ISO from ClinVar PMID:28492532
- Spc25: ISO from CTD PMID:28284560
- Flt3: ameliorates, ISO PMID:27511526
- Mdm2: susceptibility, ISO PMID:20019189
- Cyp17a1 (cytochrome P450, family 17, subfamily a, polypeptide 1): ISO from CTD PMID:15341023
- Tek: IEP PMID:16951510
- Ubd: ISO from CTD PMID:19363144
- Mki67: ISO from CTD PMID:28284560
- Serpina4: ISO from CTD PMID:19709125
- Myh11: ISO from ClinVar PMID:25741868
- Cplane1: ISO from ClinVar PMID:25741868
- Srebf2 (sterol regulatory element binding transcription factor 2): ISO from ClinVar; ISO from CTD PMID:21147110
- Pik3ca: ISO from CTD; ISO from OMIM; ISO from ClinVar PMID:15016963; 1 more | severity, ISO PMID:24673525 | susceptibility, ISO PMID:26823876 | treatment, IEP PMID:25999787
- Dicer1: ISO from ClinVar | susceptibility, ISO PMID:23868705
- Rad21: ISO from ClinVar | exacerbates, ISO PMID:32596342 | susceptibility, ISO PMID:30698808 | treatment, ISO PMID:33251678
- Dpyd (dihydropyrimidine dehydrogenase): ISO from CTD PMID:18019677
- Umps: ISO from CTD PMID:18230555
- Plxdc1: ISO from CTD PMID:28284560
- Cenpe: ISO from ClinVar; ISO from CTD PMID:28284560
- Mir130b: severity, ISO PMID:25387077
- Lcat: ISO from CTD PMID:28284560
- Cyp39a1: ISO from CTD PMID:28284560
- Fosl2: ISO from ClinVar; ISO PMID:30086463
- Pygl: ISO from CTD PMID:2885971
- Dab2ip: ISO PMID:31176165 | severity, ISO PMID:22168621
- Kif14 (kinesin family member 14): ISO from ClinVar; ISO from CTD PMID:28284560
- Tgm3: ISO from CTD PMID:28284560
- Cdh13: ISO from ClinVar; ISO from CTD PMID:18425332
- Hey1: ISO from ClinVar PMID:25741868
- Cyp26b1: disease progression, ISO PMID:35693827
- Cdkn2b: ISO from CTD PMID:33010264
- Mre11: ISO from ClinVar PMID:25741868
- Ca12: ISO PMID:29900055 | ameliorates, ISO PMID:35362480 | disease progression, ISO PMID:31934040; ISO PMID:35362480
- Crtap: ISO from ClinVar PMID:16199547
- Cep89: ISO from ClinVar PMID:17576681
- Dnajc6 (DnaJ heat shock protein family (Hsp40) member C6): ISO from CTD PMID:28284560
- Cd274: ISO from CTD PMID:22396772 | disease progression, ISO PMID:21912640; ISO PMID:30267213
- Bhmt: disease progression, ISO PMID:30901224
- Mir223: ISO PMID:21229610; ISO PMID:24595450; ISO PMID:25391771; 1 more | disease progression, ISO PMID:28982915
- Pign: ISO from ClinVar PMID:25741868
- Cebpa: ISO from CTD PMID:16288022
- Ubr5: ISO from ClinVar | treatment, ISO PMID:32087767
- Itga7: ISO from ClinVar PMID:28492532
- Ryr2: ISO from ClinVar PMID:24033266
- Anxa6: disease progression, ISO PMID:30901224
- Snx14: ISO from ClinVar PMID:28492532
- Vps33b: ISO from ClinVar PMID:25741868
- Atp6v1b2: ISO from ClinVar PMID:25741868
- Soat2: ISO PMID:16274362
- Rps6: ISO from CTD PMID:21147110
- Sfn: ISO from CTD PMID:21472284
- Diaph1: ISO from ClinVar PMID:28492532

Genes annotated directly: ISO from ClinVar (3993):
4930474N05Rikl 6430548M08Rikl A1bg Aars1 Aass Aatf Aatk Abca13 Abca5 Abca6 Abca8 Abca8a Abca9 Abcb10 Abcb11 Abcb5 Abcb6 Abcc10 Abcc2 Abcc4 Abcc5 Abcf1 Abcf3 Abcg1 Abcg2
Abcg4 Abhd11 Abhd12b Abhd16a Abhd18 Abhd2 Abhd3 Abi1 Abitram Ablim3 Abr Abtb1 Abtb3 Acaa1a Acaa2 Acad9 Acadl Acadm Acap2 Acap3 Acat2 Acbd3 Acbd6 Ace2 Acot12
Acot13 Acot8 Acox2 Acox3 Acp1 Acp6 Acr Acsl1 Acsl3 Acsl5 Acsm2 Acsm5 Acss2 Actl6a Actn1 Actr1a Actr3b Actr8 Acvr1b Acy3 Ada Adam10 Adam17 Adam19 Adam2
Adam23 Adam32 Adam8 Adam9 Adamts12 Adamts15 Adamts16 Adamts18 Adamts19 Adamts20 Adamts6 Adamtsl2 Adap1 Adar Adarb2 Adck2 Adck5 Adcy10 Adcy2 Adcy4 Adcy8 Adcyap1 Adgra2 Adgrb1 Adgrb2
Adgrd1 Adgre1 Adgrf5 Adgrg6 Adgrl4 Adgrv1 Adh1c Adh5 Adh7 Adhfe1 Adipor1 Adprhl1 Adprs Adrm1 Adss2 Afap1l1 Afdn Aff1 Afm Agap1 Agbl2 Agfg1 Aggf1 Agmo Agpat1
Agps Agrn Agtpbp1 Agtrap Agxt Agxt2 Ahctf1 Ahi1 Ahnak Ahr Ahsg Aida Aim2 Aire Airim Ak2 Ak8 Akap12 Akap6 Akap7 Akap8 Akap8l Akap9 Akr1b15 Akr1c1
Akr1d1 Akr1e2 Akr7a2 Akt3 Alas1 Aldh16a1 Aldh1a1 Aldh1l1 Aldh1l2 Aldh4a1 Aldh5a1 Aldh8a1 Aldh9a1 Aldob Alg13 Alg5 Alg6 Alkbh8 Alpk1 Alpk2 Alpl Als2 Als2cl Ambp Amd1
Amdhd1 Amfr Amigo2 Ammecr1l Amotl1 Amy1 Amz1 Anapc1 Anapc2 Anapc5 Angptl4 Ank2 Ankar Ankh Ankmy1 Ankrd11 Ankrd12 Ankrd13a Ankrd13d Ankrd17 Ankrd35 Ankrd46 Ankrd52 Ankrd54 Ankrd55
Anks1b Anks6 Ankzf1 Ano2 Ano7 Ano9 Anp32e Anpep Antxr2 Anxa5 Anxa7 Anxa9 Aox1 Ap1b1 Ap1g2 Ap2a2 Ap2b1 Ap2m1 Ap3d1 Ap4e1 Apaf1 Apba2 Apbb2 Apbb3 Apc2
Apeh Apex2 Aph1a Aph1b Aplf Apob Apod Apoh Apom Aqp3 Aqp7 Aqp8 Aqp9 Aqr Arap3 Arb2a Arf1 Arfgap1 Arfgef1 Arfgef3 Arfip1 Arhgap17 Arhgap20 Arhgap21 Arhgap22
Arhgap24 Arhgap25 Arhgap26 Arhgap29 Arhgap30 Arhgap32 Arhgap33 Arhgap39 Arhgap42 Arhgap9 Arhgdia Arhgef10l Arhgef11 Arhgef12 Arhgef16 Arhgef18 Arhgef19 Arhgef33 Arhgef6 Arid4b Arih2 Arl11 Arl14ep Arl14epl Arl4a
Arl6 Armc10 Armc2 Armc9 Arnt Arpc1a Arpc1b Arpc2 Arr3 Arrb1 Arsk Art3 Asah1 Asah2 Asap1 Asap2 Asap3 Asb13 Asb2 Asb8 Ascc3 Ash1l Ash2l Asmtl Aspscr1
Astl Astn1 Astn2 Atad2 Atad3a Ate1 Atf1 Atf6 Atf6b Atf7ip Atg10 Atg12 Atg13 Atg16l2 Atg2b Atg3 Atg4a Atg4c Atg9a Atic Atl1 Atmin Atn1 Atoh8 Atosa
Atp10d Atp11b Atp11c Atp13a2 Atp13a4 Atp2c1 Atp2c2 Atp5f1a Atp5f1c Atp6ap1 Atp6v0a1 Atp6v0b Atp6v0e1 Atp6v0e2 Atp6v1c1 Atp6v1h Atp8b1 Atp8b2 Atp9a Atp9b Atpsckmt Atr Atraid Atrx Atxn2
Atxn2l Atxn7l2 Aunip Avl9 Axdnd1 B4galnt2 B4galt2 Babam1 Babam2 Bace1 Bach2 Bag6 Bahcc1 Baiap2 Baiap2l2 Banp Bap1 Bard1 Batf3 Baz1a Baz1b Baz2a Baz2b Bbs7 Bbs9
Bcam Bcap29 Bcar1 Bcas1 Bcat2 Bcl2l13 Bcl6b Bcl9l Bclaf1 Bcr Bdh1 Bdh2 Bdkrb2 Bdp1 Bend3 Bicd1 Bin1 Bin2 Bin3 Birc6 Bkgd Bltp2 Bltp3b Bmal1 Bmp3
Bmp5 Bmpr2 Bnip1 Bod1l1 Bora Bpifb2 Bpnt1 Bptf Brap Brat1 Brcc3 Brd3 Brd4 Brd7 Brd8 Brd9 Bri3 Brip1 Brme1 Brms1 Brms1l Brox Brpf1 Brpf3 Brwd3
Bsn Btaf1 Btbd19 Btf3 Btf3l4 Btla Bud13 Bysl C10h17orf75 C10h1orf35 C11h3orf52 C12h12orf43 C13h1orf53 C13h1orf74 C13h2orf76 C16h10orf71 C16h19orf44 C19h16orf46 C19h19orf53 C19h1orf198 C1h10orf88 C1h19orf12 C1h19orf18 C1h9orf85 C20h6orf89
